Organism: Sus scrofa
Source: miEAA, miRBase Chromosomes mature

microRNAs (2):
- ssc-miR-15a
- ssc-miR-16

microRNA set: Chromosome UScaf2048
